Organism: Drosophila melanogaster
Source: Alliance of Genome Resources curated wild-type expression

Genes expressed here (1):
- fru (fruitless): (adult stage, in situ reporter) PMID:24440391; (adult stage, in situ reporter) PMID:18786359; 1 more

Structure: adult fruitless aSP-b (male) neuron
Adult male fruitless neuron that develops from neuroblast SMPad2 (Ito et al., 2013; Yu et al., 2013). There are approximately 15 of these cells per hemisphere, with their somas in the pars intercerebralis (Lee et al., 2000; Cachero et al., 2010).
Identifier: FBbt:00110597
Synonyms: adult male fruitless aSP1 neuron; male aSP-b neuron; male fru-aSP1 neuron
Parent terms: is a adult fruitless aSP-b neuron; part of male organism
